Organism: Homo sapiens
Source: Enrichr library Rummagene transcription factors
Set type: gene sets mined from supplementary tables of open-access papers
Resource: https://rummagene.com/

Genes (17):
CCL4, CCL4L1, CCL4L2, CCR5, CD1D, CD244, CXCR6, GPR183, LTF, MALT1, MS4A1, NFATC2, S100A8, S1PR1, SLC2A1, TAGAP, TGFBI

Gene set: PMC5986711-mmc1.docx-7-Shared IRF8 Bound IRF8
Study: PMC5986711
